Organism: Homo sapiens
Source: Harmonizome dataset HMDB Metabolites of Enzymes
Set type: metabolite
Association: protein-metabolite associations by manual literature curation
Measurement: association by literature curation

Genes (34):
APOB APOC3 PLB1 LIPA PNPLA4 APOA5 PNLIP CPT1A CPT1B LIPE MOGAT3 APOE MTTP DGAT2 LPL PNPLA3 LIPC LIPF APOA4 PNLIPRP1 APOA1 P4HB CEL CD36 MGLL
CPT2 SLC27A1 MOGAT1 CES1 CETP LIPG PNLIPRP2 DGAT1 MOGAT2

Gene list: TG(24:0/18:1(11Z)/20:2n6)
Link: http://www.hmdb.ca/metabolites/HMDB47232
